Cell type: Mature osteoblast, Bone marrow
Species: Homo sapiens
Database: CellMarker 2.0
Papers: Superior biocompatibility and comparable osteoinductive properties: Sodium-reduced fluoride-containing bioactive glass belonging to the CaO-MgO-SiO 2 system as a promising alternative to 45S6 bioactive glass. Bioactive materials 2020 (PMID 31956736)
Tissue: Bone marrow
Condition: normal

Marker genes (2):
- BGLAP (bone gamma-carboxyglutamate protein): reported as OCN; review (PMID 31956736)
- SPP1 (secreted phosphoprotein 1): reported as OPN; review (PMID 31956736)
